Disease: dysgerminoma
Species: Rattus norvegicus
Database: Rat Genome Database disease ontology annotations
Description: A germ cell cancer that derives from cells that give rise to egg cells.
Identifier: DOID:4441
Synonyms: disgerminoma; disgerminomas; dysgerminomas
Parent terms: is a ovarian cancer; is a germinoma
Evidence codes: ISO sequence orthology

Genes annotated directly (7):
- Pou5f1 (POU class 5 homeobox 1): ISO PMID:15371950
- Kit (KIT proto-oncogene receptor tyrosine kinase): ISO from ClinVar; ISO PMID:10362788
- Inha (inhibin subunit alpha): ISO PMID:11720904
- Set (Set nuclear proto-oncogene): ISO from ClinVar
- St14 (ST14 transmembrane serine protease matriptase): ISO PMID:16439987
- Amhr2 (anti-Mullerian hormone receptor type 2): ISO PMID:17988723
- Fgfr2 (fibroblast growth factor receptor 2): ISO PMID:17243131
